# ABT702

Organism: Homo sapiens
Source: DGIdb

Targets (4):
- YES1 (YES proto-oncogene 1, Src family tyrosine kinase): DTC
- ATAD5 (ATPase family AAA domain containing 5): DTC
- ADK (adenosine kinase): inhibitor; GuideToPharmacology
- SNCA (synuclein alpha): DTC
